syntaxin binding
Caenorhabditis elegans, Gene Ontology annotations

Binding to a syntaxin, a SNAP receptor involved in the docking of vesicles.

Identifier: GO:0019905
Parent terms: is a SNARE binding
Child terms with annotated genes: syntaxin-1 binding (1)
Aspect: molecular function
Evidence codes: IBA biological aspect of ancestor; IPI physical interaction

Genes annotated directly (5):
- unc-18 (Acetylcholine regulator unc-18): enables, IPI with unc-64 PMID:22593072; IBA
- unc-76 (MitMem_reg domain-containing protein;UNC-76): enables, IPI with unc-64 PMID:22451907
- vps-54 (Vacuolar protein sorting-associated protein 54): enables, IPI with syx-5 PMID:21613545; IBA
- vps-52 (Vacuolar protein sorting-associated protein 52 homolog): enables, IPI with syx-5 PMID:21613545; IPI with cutl-19 PMID:21613545; IBA
- vps-51 (Vacuolar protein sorting-associated protein 51 homolog): enables, IPI with syx-5 PMID:21613545; IPI with cutl-19 PMID:21613545

Genes annotated directly: enables, IBA (13):
aex-4, lgl-1, ric-4, sly-1, snap-29, snb-1, snb-2, snb-5, snb-6, snb-7, tom-1, uncp-18, vamp-7

Further genes annotated to more specific terms (1):
- unc-13 (Phorbol ester/diacylglycerol-binding protein unc-13;Protein kinase C)
